# thrombocyte differentiation

Organism: Rattus norvegicus
Source: Gene Ontology annotations
Aspect: biological process
Evidence codes: IEA electronic annotation; ISO sequence orthology

The process in which a relatively unspecialized myeloid precursor cell acquires the specialized features of a thrombocyte, a nucleated cell found in all vertebrates but mammals involved in hemostasis.

Genes annotated directly (1):
- Bap1 (BRCA1 associated deubiquitinase 1): involved in, IEA; ISO

Identifier: GO:0002574
Parent terms: is a myeloid cell differentiation
